Organism: Danio rerio
Source: Alliance of Genome Resources curated wild-type expression
Aspect: zebrafish anatomy

Genes expressed here (5):
- gpc4 (glypican 4): (Hatching:Long-pec, RNA in situ) PMID:31488837
- fzd7b (frizzled class receptor 7b): (Hatching:Long-pec, RNA in situ) PMID:31488837
- scrib (scribble planar cell polarity protein): (Hatching:Long-pec, RNA in situ) PMID:31488837
- wnt11 (wingless-type MMTV integration site family, member 11): (Larval:Day 5, RNA in situ) PMID:31488837
- vangl2 (VANGL planar cell polarity protein 2): (Hatching:Long-pec, RNA in situ) PMID:31488837

Structure: anterior-posterior polarized posterior lateral line neuromast
Posterior lateral line neuromast where the paired hair cells are polarized along the anterior-posterior body axis. Deposited by the primary lateral line primordium.
Identifier: ZFA:0005920
Parent terms: is a posterior lateral line neuromast; is a anterior-posterior polarized neuromast
